Organism: Homo sapiens
Source: Harmonizome dataset GO Molecular Function Annotations 2015
Set type: molecular function

Genes (12):
ARSA, ARSB, ARSD, ARSF, ARSG, ARSH, ARSI, ARSJ, ARSK, ARSL, SULF1, SULF2

Gene list: arylsulfatase activity
Catalysis of the reaction: a phenol sulfate + H2O = a phenol + sulfate. (Gene Ontology, GO_0004065)
Link: http://amigo.geneontology.org/amigo/term/GO:0004065
